Organism: Saccharomyces cerevisiae
Source: YeastEnrichr library Pfam Domains 2019
Set type: genes whose proteins contain a domain or belong to a family

Genes (16):
- LSM1 (Lsm1p)
- LSM2 (Sm-like protein LSM2)
- LSM3 (U4/U6-U5 snRNP complex subunit LSM3)
- LSM4 (U6 snRNA complex subunit LSM4)
- LSM5 (RNA-binding protein LSM5)
- LSM6 (U4/U6-U5 snRNP complex subunit LSM6)
- LSM7 (Sm-like protein LSM7)
- LSM8 (U4/U6-U5 snRNP complex subunit LSM8)
- MAK31 (Mak31p)
- SMB1 (mRNA splicing protein SMB1)
- SMD1 (mRNA splicing protein SMD1)
- SMD2 (mRNA splicing protein SMD2)
- SMD3 (mRNA splicing protein SMD3)
- SME1 (mRNA splicing protein SME1)
- SMX2 (mRNA splicing protein SMX2)
- SMX3 (mRNA splicing protein SMX3)

Set: LSM
